Organism: Dictyostelium discoideum
Source: Gene Ontology annotations
Aspect: biological process
Evidence codes: IBA biological aspect of ancestor

Genes annotated directly (1):
- hop2 (hypothetical protein): involved in, IBA

GO term: meiotic joint molecule formation
The conversion of the paired broken DNA and homologous duplex DNA into a four-stranded branched intermediate, known as a joint molecule, formed during meiotic recombination. These joint molecules contain Holliday junctions on either side of heteroduplex DNA.
Identifier: GO:0000709
Parent terms: is a meiotic cell cycle process; part of reciprocal meiotic recombination
